MK-571
Homo sapiens, Probes & Drugs

Targets (14):
- ABCC5 (ATP binding cassette subfamily C member 5): cellular pActivity 4.4
- RORC (RAR related orphan receptor C): biochemical pActivity 4.75
- FFP: biochemical pActivity 4.05
- ABCG2 (ATP binding cassette subfamily G member 2 (JR blood group)): cellular pActivity 4.3
- CYSLTR2 (cysteinyl leukotriene receptor 2): biochemical pActivity 9.7
- ABCC2 (ATP binding cassette subfamily C member 2): cellular pActivity 4.88
- SLCO2B1 (solute carrier organic anion transporter family member 2B1): cellular pActivity 5.54
- ABCB11 (ATP binding cassette subfamily B member 11): biochemical pActivity 5.46; cellular pActivity 5.45
- ABCC4 (ATP binding cassette subfamily C member 4 (PEL blood group)): cellular pActivity 5.11
- SLCO1B1 (solute carrier organic anion transporter family member 1B1): cellular pActivity 5.36
- ABCC1 (ATP binding cassette subfamily C member 1 (ABCC1 blood group)): cellular pActivity 5.38
- SLCO1B3 (solute carrier organic anion transporter family member 1B3): cellular pActivity 5.21
- ABCC3 (ATP binding cassette subfamily C member 3): cellular pActivity 5.03
- CYSLTR1 (cysteinyl leukotriene receptor 1): antagonist; biochemical pActivity 8.0
